Relations of Homo sapiens TMEM238 in curated interaction databases, through Pathway Commons

TMEM238 interacts with HNRNPH1 (BioGRID) [PMID 26760575].